Wnt interactions in lipid metabolism and immune response
Homo sapiens, Enrichr library BioPlanet 2019

Set type: genes taking part in a curated pathway
Resource: https://tripod.nih.gov/bioplanet/

Genes (45):
NOS3, CYBB, DKK1, COL8A1, MAP4K2, TEK, GJA1, PLCG2, SIAH2, PDCL, CCND1, PEPD, LMO2, MMP1, CXCL1, KLF10, UBE2I, TSHR, ITGB7, TCF4, CDC25B, DUSP1, CCN4, IL1B, GPNMB,
TNFRSF4, FOS, AXIN2, KLF5, CREM, ARHGAP4, HES1, ELN, DUSP6, CYP1A1, APOE, IFI30, FZD4, LILRB1, MT-CO2, MMP7, RBP1, MYC, ENC1, IL32
